# NONMMUG020815

Organism: Mus musculus
Source: miEAA, NPInter mature

microRNAs (11):
- mmu-miR-135a-5p
- mmu-miR-135b-5p
- mmu-miR-190a-5p
- mmu-miR-190b-5p
- mmu-miR-192-5p
- mmu-miR-215-5p
- mmu-miR-3064-5p
- mmu-miR-329-3p
- mmu-miR-362-5p
- mmu-miR-369-3p
- mmu-miR-500-3p
